Organism: Rattus norvegicus
Source: miRDB v6.0
Method: targets predicted by MirTarget, scored from 50 to 100; a score above 80 is most likely real

Predicted targets, score 80 to 90 (42):
Tll1, Gpr63, Cpsf6, Zbtb35, Cul2, Pkn2, Cct5, Spart, Virma, Kcnd3, Prkcb, Pcna, Clec7a, Cyp7a1, Dbndd2, Tdg, Kcnk3, Dhx15, Tsg101, Paqr3, Slc9d1, Tex21, Ddx4, Ywhab, Smim3,
Fam181a, Pcmtd1, Scn5a, Dclre1b, Kdm3a, Zfp786, Gls, Socs5, Tmem47, Stmn2, Eif2ak2, Negr1, Ccr5, Myadm, Cdk13, Sar1a, Zdhhc21

Predicted targets, score 90 to 100 (24):
Adgrb3, Bet1, Canx, Cxxc4, E2f6, Eif4g3, Fem1c, Gapt, Hccs, Hipk1, Hivep3, Hnrnpu, Kcna4, Kmt2e, Luc7l3, Nr4a2, Pnkd, Slf2, Srsf1, Tnks, Tpbg, Tstd2, Yipf4, Zfand6

microRNA: rno-miR-883-3p
